clathrin-coated vesicle membrane (GO:0030665)
Homo sapiens, miEAA, GO Annotations indirect mature

microRNAs (49):
- hsa-miR-101-3p
- hsa-miR-106b-5p
- hsa-miR-1343-5p
- hsa-miR-144-3p
- hsa-miR-145-5p
- hsa-miR-155-5p
- hsa-miR-17-5p
- hsa-miR-186-5p
- hsa-miR-192-5p
- hsa-miR-20a-5p
- hsa-miR-20b-5p
- hsa-miR-2681-3p
- hsa-miR-2681-5p
- hsa-miR-27a-3p
- hsa-miR-27b-3p
- hsa-miR-3133
- hsa-miR-3194-5p
- hsa-miR-3675-5p
- hsa-miR-379-3p
- hsa-miR-3927-5p
- hsa-miR-3945
- hsa-miR-411-3p
- hsa-miR-421
- hsa-miR-4300
- hsa-miR-4310
- hsa-miR-4487
- hsa-miR-4709-5p
- hsa-miR-4744
- hsa-miR-484
- hsa-miR-486-3p
- hsa-miR-513a-5p
- hsa-miR-519d-3p
- hsa-miR-545-5p
- hsa-miR-5591-5p
- hsa-miR-5681a
- hsa-miR-576-3p
- hsa-miR-582-5p
- hsa-miR-622
- hsa-miR-652-3p
- hsa-miR-6726-5p
- hsa-miR-6849-3p
- hsa-miR-6858-3p
- hsa-miR-7151-5p
- hsa-miR-7157-5p
- hsa-miR-920
- hsa-miR-93-5p
- hsa-miR-939-5p
- hsa-miR-96-3p
- hsa-miR-98-5p
